Disease: autosomal recessive intellectual developmental disorder 82
Species: Homo sapiens
Database: Alliance of Genome Resources disease annotations
Description: An autosomal recessive intellectual developmental disorder characterized by global developmental delay with motor and speech delay, variably impaired intellectual development, and behavioral abnormalities has material basis in homozygous mutation in the NSUN6 gene on chromosome 10p12.
Identifier: DOID:0060947
Parent terms: is a autosomal recessive intellectual developmental disorder
Evidence codes: IAGP association of genotype and phenotype

Associated genes (1):
- NSUN6 (NOP2/Sun RNA methyltransferase 6): implicated, IAGP
